# GJD4

Organism: Homo sapiens
Source: Harmonizome dataset Pathway Commons Protein-Protein Interactions
Set type: interacting protein
Association: protein-protein associations from low-throughput or high-throughput protein-protein interaction data
Measurement: association by data aggregation

gap junction protein, delta 4, 40.1kDa. Connexins, such as GJD4, are involved in the formation of gap junctions, intercellular conduits that directly connect the cytoplasms of contacting cells. Each gap junction channel is formed by docking of 2 hemichannels, each of which contains 6 connexin subunits (Sohl et al., 2003 [PubMed 12881038]).[supplied by OMIM, Mar 2008] (NCBI Entrez Gene Database, 219770)

Genes (1):
LNX1

Link: http://www.ncbi.nlm.nih.gov/gene/219770
